Transcription factor: STAT2 (signal transducer and activator of transcription 2)
Species: Homo sapiens
Database: ChEA3 tissue library, pancreas
Content: genes co-expressed with the factor in samples of this tissue

Co-expressed genes (300):
CALCOCO1, TEP1, LMBR1L, INTS3, MAP3K12, PAPLN, STK36, STAT6, PLXNA3, DIP2A, FCHSD1, IFT172, AP1G2, RBM5, AHSA2P, TMEM198B, ARFGAP1, ZSWIM8, RNF213, RECQL5, LPIN3, NSUN5P1, DNASE1, IKBKB, PHLDB1,
PACS2, ABCC10, SMARCC2, PLEKHM1P1, CSAD, LRP1, CUL9, TUBGCP6, MAN2C1, JMJD7-PLA2G4B, ITGAX, CPT1B, SIN3B, XAF1, RTEL1-TNFRSF6B, PLXDC1, NAGK, CAPN3, ABCD4, BTBD19, UBA7, CLK2, ATG4B, ZNF83, DGKA,
HDAC7, ACIN1, ARAP3, L3MBTL1, RGS12, TNFRSF25, DNAAF9, DOCK6, TYK2, RABL2A, BTN3A1, NCKAP5L, LZTR1, ATG16L2, TRIM56, PHYKPL, WASH2P, DNAH1, ENGASE, MAPK8IP3, ALS2CL, LENG8, TMC6, GPR132, THBS3,
GABBR1, DCAF5, FAM193B, CHD3, UVSSA, MAU2, DGLUCY, ZNF117, WDR6, GTPBP2, MAVS, ZNF276, WASH6P, CYTH2, MICALL2, IRF9, APBB3, CCNL2, CICP14, RGL2, CDK5RAP3, PICK1, AC093162.5, BMP1, FAM157A,
HEXD, PLXNB1, TRIM38, RIPK3, NLRC5, ACAP3, CLSTN3, PDLIM7, ZMIZ2, GTF2IP20, KCP, TMEM259, CHKB, PPIL2, TTLL3, HDAC6, C1RL, TEPSIN, CACNB3, LIME1, ABCA7, CCDC57, SKIC2, SLC25A29, SH3BP2,
HDAC10, CROCC, RP11-206L10.2, TAF1C, DIS3L2, SFXN3, RHBDF2, GGA3, RHOT2, SLC27A1, CYBC1, CDK18, FHIP2B, TMEM106A, SLC23A3, ZNF785, MICAL1, CFLAR, TOP3B, SZT2, PIGG, DHX58, VMP1, ZNF587, GGA1,
SNRNP70, PRSS53, RP11-949J7.8, AGER, CDK10, DENND3, PCED1A, TSC2, RABL2B, PNPLA7, DENND6B, ZNF224, OSBPL7, NFATC4, SH2B1, STAG3L5P, ZNF841, CEP295NL, CLUHP3, CENPT, MZF1, CABIN1, LCAT, EML3, ANKRD13D,
SDHAP1, MYO15B, HSH2D, FAM231D, EXOC3L4, SHFL, SH2D3A, TSPOAP1, LGALS9, STING1, TNFRSF14, EPS8L2, SCAND2P, ANKZF1, GSDMB, AGAP4, PI4KAP2, BBS1, ACCS, CACNB1, TBC1D17, PLA2G6, MROH1, COQ8B, ANO8,
CROCCP3, MX2, TRANK1, PLA2G4B, PSD4, TEAD3, D2HGDH, ARHGEF1, ZNF862, MRI1, GSDMD, MYO9B, KIAA0319L, RBM6, OGFR, EME2, SLC11A1, GRIPAP1, PYROXD2, ARHGEF17, AGAP5, DGKQ, SPPL2B, MYO7A, SYTL1,
RNF31, WBP1, SEMA4C, TMEM184A, ADCY6, APOL2, DGKH, CUL7, CPAMD8, PILRB, AGAP9, SLC38A7, CABP4, PLEKHG5, HLA-F, RP11-514P8.6, HEMK1, LAT, ADCY4, INPPL1, ZNF320, TECPR1, GDPD3, MATCAP1, DMPK,
MLLT6, CAPN10, NPEPL1, SBNO2, POLR2J3, EGFL8, PRKD2, NPIPB5, MOV10, MST1, SLC12A9, MTMR9LP, SEMA4A, RP11-309L24.4, ELMOD3, CLEC2D, TRPV4, KAT2A, PIK3C2B, NBEAL2, ADAM28, CIITA, MIB2, LDB1, TBC1D3L,
IRF3, PABPC1L, WDR90, SYMPK, SETDB1, SGSM2, LY6G5B, ANKS3, DENND4B, LTB4R, HLA-DMA, SAP25, TNS2, TCIRG1, PML, NBPF15, VPS9D1, IDUA, TSHZ2, NEIL1, GGT5, SPDYE10, ABHD17A, MUM1, RP13-104F24.3
